Set: MEST
Species: Homo sapiens
Database: Harmonizome dataset Pathway Commons Protein-Protein Interactions
Description: mesoderm specific transcript. This gene encodes a member of the alpha/beta hydrolase superfamily. It is imprinted, exhibiting preferential expression from the paternal allele in fetal tissues, and isoform-specific imprinting in lymphocytes. The loss of imprinting of this gene has been linked to certain types of cancer and may be due to promotor switching. The encoded protein may play a role in development. Alternatively spliced transcript variants encoding multiple isoforms have been identified for this gene. Pseudogenes of this gene are located on the short arm of chromosomes 3 and 4, and the long arm of chromosomes 6 and 15. [provided by RefSeq, Dec 2011] (NCBI Entrez Gene Database, 4232)
Link: http://www.ncbi.nlm.nih.gov/gene/4232
Set type: interacting protein
Association: protein-protein associations from low-throughput or high-throughput protein-protein interaction data
Measurement: association by data aggregation

Genes (19):
ABCD3, APP, BAG6, BLOC1S2, CD300C, CEP70, CMTM3, CRELD2, DBN1, FEZ1, FST, HGS, ING5, KIFAP3, MPZL2, SMYD3, SNX7, ZNF205, ZNF579
